Organism: Drosophila melanogaster
Source: FlyBase gene groups

Members (13):
Polr1E Polr1H Polr2F Polr1C Polr1A Polr1F Polr1D Polr2H Polr2L Polr1B Polr2K Polr2E CG11076

Gene group: Rna polymerase i (RNAPI)
Identifier: FBgg0001647
Parent terms: subgroup of Rna polymerases (RNAP)
